TRAM-dependent toll-like receptor 4 signaling pathway (GO:0035669)
Mus musculus, miEAA, GO Annotations indirect mature

microRNAs (7):
mmu-miR-1904 mmu-miR-544-3p mmu-miR-741-3p mmu-miR-3098-3p mmu-miR-145a-5p mmu-miR-143-3p mmu-miR-712-5p
